Organism: Homo sapiens
Source: Harmonizome dataset CTD Gene-Chemical Interactions
Set type: chemical
Association: gene-chemical associations by manual literature curation
Measurement: association by literature curation

Genes (63):
- CALCA (calcitonin related polypeptide alpha)
- CAT (catalase)
- CFTR (CF transmembrane conductance regulator)
- CRH (corticotropin releasing hormone)
- CXCL8 (C-X-C motif chemokine ligand 8)
- DBH (dopamine beta-hydroxylase)
- DRD1 (dopamine receptor D1)
- DRD2 (dopamine receptor D2)
- EN2 (engrailed homeobox 2)
- FGF1 (fibroblast growth factor 1)
- FGF5 (fibroblast growth factor 5)
- GAPDH (glyceraldehyde-3-phosphate dehydrogenase)
- GHRL (ghrelin and obestatin prepropeptide)
- GLA (galactosidase alpha)
- GPBAR1 (G protein-coupled bile acid receptor 1)
- GSK3B (glycogen synthase kinase 3 beta)
- HTR1A (5-hydroxytryptamine receptor 1A)
- HTR1B (5-hydroxytryptamine receptor 1B)
- HTR1D (5-hydroxytryptamine receptor 1D)
- HTR2A (5-hydroxytryptamine receptor 2A)
- HTR2B (5-hydroxytryptamine receptor 2B)
- HTR2C (5-hydroxytryptamine receptor 2C)
- HTR3A (5-hydroxytryptamine receptor 3A)
- HTR3B (5-hydroxytryptamine receptor 3B)
- HTR4 (5-hydroxytryptamine receptor 4)
- HTR6 (5-hydroxytryptamine receptor 6)
- HTR7 (5-hydroxytryptamine receptor 7)
- IL12B (interleukin 12B)
- IL13 (interleukin 13)
- IL1B (interleukin 1 beta)
- IL4 (interleukin 4)
- IL6 (interleukin 6)
- ITGA2 (integrin subunit alpha 2)
- ITGB3 (integrin subunit beta 3)
- KCNK3 (potassium two pore domain channel subfamily K member 3)
- KNG1 (kininogen 1)
- MAOA (monoamine oxidase A)
- MPO (myeloperoxidase)
- OPRD1 (opioid receptor delta 1)
- OPRK1 (opioid receptor kappa 1)
- OPRM1 (opioid receptor mu 1)
- OXT (oxytocin/neurophysin I prepropeptide)
- PPP1R1B (protein phosphatase 1 regulatory inhibitor subunit 1B)
- SLC18A1 (solute carrier family 18 member A1)
- SLC18A2 (solute carrier family 18 member A2)
- SLC22A16 (solute carrier family 22 member 16)
- SLC22A3 (solute carrier family 22 member 3)
- SLC6A2 (solute carrier family 6 member 2)
- SLC6A3 (solute carrier family 6 member 3)
- SLC6A4 (solute carrier family 6 member 4)
- STXBP3 (syntaxin binding protein 3)
- SULT1A1 (sulfotransferase family 1A member 1)
- SULT1A3 (sulfotransferase family 1A member 3)
- TAAR1 (trace amine associated receptor 1)
- TAC1 (tachykinin precursor 1)
- TDO2 (tryptophan 2,3-dioxygenase)
- TNF (tumor necrosis factor)
- TPH1 (tryptophan hydroxylase 1)
- TPH2 (tryptophan hydroxylase 2)
- TRPV1 (transient receptor potential cation channel subfamily V member 1)
- TRPV4 (transient receptor potential cation channel subfamily V member 4)
- UGT1A6 (UDP glucuronosyltransferase family 1 member A6)
- XDH (xanthine dehydrogenase)

Set: Serotonin
A primary amino compound that is the 5-hydroxy derivative of tryptamine. (Chemical Entities of Biological Interest Ontology, CHEBI_28790)
Link: http://ctdbase.org/detail.go?type=chem&acc=D012701
